Gene list: Ileitis
Species: Homo sapiens
Database: Harmonizome dataset DISEASES Text-mining Gene-Disease Association Evidence Scores 2025
Description: An inflammatory bowel disease characterized by inflammation located_in ileum, has_symptom diarrhea, has_symptom abdominal pain, often in the right lower quadrant, has_symptom weight loss. (Human Disease Ontology, DOID_0060189)
Set type: disease
Association: gene-disease associations from automated text-mining of biomedical literature
Measurement: association by text-mining

Genes (373):
TMEM201, NOD2, ATG16L1, TNF, IL10, IFNG, CD4, IL22, MADCAM1, IRGM, TNFSF15, IL17A, IL1B, CCL25, CCR9, XBP1, ACKR2, IL6, ITGAE, FOXP3, CRP, TLR4, REG3G, CD8A, DEFA5,
IL18, MYD88, SLC10A2, IL13, OCLN, IL23R, IL4, TNFRSF25, CLDN2, TGFB1, DEFA6, MUC2, IL23A, IL5, RAG2, ITGAX, RIPK3, TLR5, TBX21, IL33, MPO, XPNPEP1, CASP8, RAG1, ALB,
TLR2, ITGAM, SELL, ERN2, NOD1, FADD, IL2, TNFRSF1A, RIPK1, IL1A, STAT3, IL10RA, ERN1, PTPRC, CXCL8, CASP1, TJP1, MLKL, CCRL2, LGR5, TLR9, CCR6, CLDN7, CASP3, NR1H4,
CARD9, CSF2, CCL2, NLRP6, CCR7, CLDN1, ZBP1, RIPK2, CCR2, ATOH1, IL17F, ITGB7, AGR2, CXCL1, REG3A, TAC1, SELPLG, NFKB1, LTF, SLC9A3, ADCYAP1, CCL20, GATA3, FGF19, CXCL10,
CD300C, VCAM1, ACTB, IL15, GPBAR1, FABP6, CLEC7A, ORMDL3, STAT1, NLRP3, DLG5, CLDN3, FFAR2, CDH1, AOC3, CX3CR1, ZAP70, HSPA5, CD40, ICAM1, AHR, CCL5, CD44, TFF3, CXCR3,
FUT2, GPT, GAPDH, CCR5, SLC51A, XIAP, IL9, YIPF6, PPARG, IL1R1, CD69, CCL3, LRRK2, TLR3, CD40LG, FCGR3B, ICOS, PTGS2, DUOX2, MRGPRE, FCGR3A, NFKBIA, ATP4A, LCN2, CEACAM6,
CTLA4, SLC22A5, RORC, IL10RB, TSLP, PTPN2, IKBKG, CTNNB1, IL17RA, IFNB1, CCL11, TRADD, SLC15A1, ATG5, PFN4, SLC26A3, CCL21, PFN3, CD19, RETNLB, SELP, CD28, TNFAIP3, ATP12A, CCL4,
NCR1, LTBR, GSDMD, MAP3K12, TTC7A, ATG7, INPP5D, HP, IL7, HPRT1, JAK2, STAT6, CD86, CD80, ATF6, NR1I2, VIP, SLC51B, NLRP1, RELA, TPMT, IL7R, IL33R, SERPINA1, IL26,
CXCL9, SELE, NLRC4, CYP7A1, MAP3K13, TLR1, IKBKB, TRPV1, SEL1L, PXDNL, PXDN, CXCL2, AKT1, BHLHA15, BATF3, CCL19, JUN, FABP2, IL11, CCR3, MRGPRF, CLDN8, CFLAR, GCG, IL12RB1,
CSF3, SMAD7, CHUK, FOS, DUOXA2, IL2RA, MMP9, IFNA1, SUCNR1, CD68, RSPO1, REL, LTA, ITLN1, CCR1, WNT3, IL18R1, GZMB, HCAR2, DEFB4A, SLC26A6, IDO1, FASLG, AIM2, NOX1,
ALDH1A2, IL1RN, PIGR, PFN1, ITGB2, TRAF6, SLC22A4, TLR7, MTOR, GPX2, SETDB1, CLDN15, MEFV, CLDN4, DEFB1, CXCL11, S1PR2, TJP2, DEFA1B, FCGR1A, NOS2, MUC19, CSF1, EIF2S1, TNFRSF1B,
MMP7, NTAN1, CYLD, F11R, CD1D, TREM1, S1PR5, NELFCD, SLC5A1, TYK2, RETN, ALPI, TLR6, TNFRSF6B, DEFB103A, MAPK3, MUC5AC, NT5E, G0S2, FLT3LG, EGF, ACE2, CGNL1, CYBB, OLFM4,
IL22RA1, STAT4, DCLK1, KLRB1, OSM, AREG, SPI1, IL27RA, IL22RA2, NKX2-3, CFTR, OTULIN, PLA2G2A, VIL1, KLRG1, ADNP, SIGIRR, CD274, JAK1, ELANE, ITLN2, VIPR1, FCGR2B, JAK3, STAT5A,
IL2RB, INS, TFF2, TNFSF4, LEP, HSPD1, IL3, LTB, PYCARD, IRF3, HSP90B1, PIK3CD, ABCB4, TNFSF12, CAMP, NPY, BCL2, NOG, IL12RB2, MUC1, PPARA, TP53, IRAK1, CXCL3, STAT5B,
DPY19L3, MMP3, IL34, EIF2AK3, CXCL16, DEFA1, SMAD3, HLA-B, FFAR3, MUC4, ECM1, LY96, PIK3CG, IL18RAP, CXCL13, SLC6A19, CCL24, KCNJ8, TNFSF10, HIF1A, CHAT, ADA, TRPV6
